lysosomal matrix
Rattus norvegicus, Gene Ontology annotations

A matrix composed of supramolecular assemblies of lysosomal enzymes and lipids which forms at a pH of 5.0 within the lysosome.

Identifier: GO:1990836
Parent terms: is a cellular anatomical structure; part of lysosomal lumen
Aspect: cellular component
Evidence codes: IDA direct assay

Genes annotated directly (2):
- Hspa8 (heat shock protein family A (Hsp70) member 8): located in, IDA PMID:18644871; IDA PMID:9038169
- Lamp2 (lysosome associated membrane protein 2): located in, IDA PMID:18644871
